Organism: Homo sapiens
Source: ChEA3 tissue library, fibroblast
Content: genes co-expressed with the factor in samples of this tissue

Co-expressed genes (300):
RABEPKP1 UGT2A3P7 OR4C45 RP13-644M16.4 OR5BN1P VN1R104P OR4Q2 MTATP6P13 RP11-107C16.2 RP11-424E7.3 GPR31 OR2B7P PPP1R26P3 FAM90A18 FAM90A19 RPL9P15 OR10J8P RP11-684B2.5 CTD-3073N11.7 KRTAP8-3P RP11-275N1.3 RP11-529A4.15 RP11-338N12.1 RP11-93B21.1 OR5BM1P
WBP1LP11 RP4-552O12.1 IGHV3OR16-7 IGKV2OR22-3 MTND1P24 ZNF114P1 OR4C15 HSFY1P1 TRBV17 CST9 VN1R28P OR13F1 MOB1AP2 CPXCR1 OR5BK1P RP11-192B18.1 OR4L1 AC226150.3 RP4-620E11.5 RP11-326A19.2 RP11-434D2.11 RP11-790I12.6 OR51G2 RP3-419C19.3 RP11-747I9.1
SLC22A12 OR10G9 SIGLEC21P AC008132.14 RP11-118H4.3 PCNPP2 OR4Q1P MGAM2 PTP4A1P4 RP11-380D15.2 MTND4P27 UBTFL1 RP11-647P12.2 FAM47A RP11-104H15.12 RP11-955H22.4 SLC25A6P6 AC106883.1 TRIM60P13 RP11-294C11.3 CTC-311G1.1 RP1-140K8.3 RP11-536C10.21 TUBB4BP5 OR4A2P
TRAV10 RP11-504E21.1 AK4P5 OR8K5 OR10G4 PABPC1P8 NLRP2B OR6C1 RP11-30H9.1 PRSS3P3 OR5D18 OR7A15P AKR1D1P1 GLUD1P9 RP11-583F24.4 TBC1D3P6 GOLGA8EP OR2B11 LYZL2 OR10G6 NIP7P1 OR1M1 SAGE3P GTF2F2P2 RP11-1003J3.1
C1QL1P1 RFPL3 AP000403.3 CLUHP11 RP11-768G3.1 RP11-170L3.7 UGT2B29P RP11-468N14.5 NDUFS5P4 VN1R36P AC136352.1 PIGPP4 OR5M3 HIRAP1 RP11-179G8.1 OR14C36 RP11-182E14.1 OR51L1 FTHL17 CARTPT OR8A2P RP11-282M24.1 FAM24A MTND4P5 GPX5
OR6C75 IFNL3 OR7G2 AC093063.2 ZNF646P1 OR2G6 RP11-589N15.1 OR5AC4P RP11-399F4.1 THEMIS3P RP11-334E6.4 IL17A RPL32P35 FAM166AP6 RP11-358N4.6 SLC20A1P3 IRF5P1 OR5BL1P FTLP13 APCS OR1I1 RP11-50I19.1 RP11-380I10.3 RP11-366M4.19 GFRA4
RP11-746P2.6 NCR2 RP4-591B8.3 NPAP1P6 ADAM2 OR2AP1 FAM187B2P RP11-402P6.2 POTEA MAGEB1 KRT125P OR52N3P RP11-59D5__B.3 RPSAP68 TRAV3 PPP1R2C EI24P3 RP11-16P20.2 OR6B3 MTND2P18 SLC34A1 RP11-692E14.1 TPRX2 PPIAP17 AKAP4
RP11-548K12.5 NPAP1P4 PAWRP1 SPATA31D3 SCGN MED15P8 RP11-501H19.2 VN2R1P SLC2A7 AC018880.1 RP11-88L20.1 AC005255.6 IFNA16 RP11-534P19.1 PNPT1P2 GARIN3 RP11-1217F2.21 MTND1P28 SIGLEC12 HDGFL1 RP11-104C4.2 TPM3P3 FABP9 OR5BB1P OR2T6
KRT18P50 FMR1NB BMP6P1 FMO10P ANKRD66 KRTAP10-7 OR5T3 CCR2 SPATA31A6 USP17L27 USP17L28 USP17L29 USP17L30 RP11-457I16.4 RP11-434H6.2 MTND3P13 RPS6P23 IGKV1D-37 LILRA1 GRAMD4P2 LONRF2P2 SPRR2B AC092638.1 DNAJB8 TMPRSS11GP
POM121L3P PRAMEF34P OPN1MW3 MARK2P13 SPO11 LIPT1P1 RAB28P2 MTND5P35 PASD1 GAS2L1P1 ABCD1P2 RP11-626K17.5 FATE1 OR6C3 OR4F7P OR11H2 MTND1P26 OR13A1 SPZ1 KLK15 MTCO3P28 C16orf78 AGR3 RP3-477O4.5 SPATA31D4
STRCP1 RP11-815J4.5 KRT8P28 LYPLA1P1 TRPV5 LA16C-60G3.6 P2RY10BP PRAMEF22 RP11-342M1.6 LCN8 RNF152P1 OR8C1P BNIP3P41 PRR35 HORMAD2 GPR42 FAM90A10 FABP3P2 AC090954.5 TRIM60P15 PUDPP3 RP11-126O22.9 RP11-390F10.3 SLC10A2 NXF2B
OTP SPATA31F2P HSD3BP2 CRP RP11-813B8.1 OR4K15 PHKBP2 OR51I2 TLK1P1 RP3-431A14.4 ACTL9 CTAGE16P CH17-118O6.4 TCP11X2 VN2R3P RP11-41L14.1 CICP5 BRS3 RP11-1113C11.2 RP11-339F13.2 PRAMEF15 HMGB3P12 RP11-187E13.3 BPIFA4P OR2AG1

Transcription factor: ASCL4 (achaete-scute family bHLH transcription factor 4)
